GO term: acetylcholinesterase activity
Species: Drosophila melanogaster
Database: Gene Ontology annotations
Description: Catalysis of the reaction: acetylcholine + H2O = choline + acetate.
Identifier: GO:0003990
Parent terms: is a cholinesterase activity
Aspect: molecular function
Evidence codes: IBA biological aspect of ancestor; IDA direct assay; IEA electronic annotation; IMP mutant phenotype

Genes annotated directly (2):
- Ace (Acetylcholine esterase): enables, IMP PMID:1747098; IMP PMID:6790339; IDA PMID:8028587; IEA; 1 more
- alpha-Est9 (alpha-Esterase-9): enables, IEA
